Organism: Caenorhabditis elegans
Source: Gene Ontology annotations
Aspect: biological process
Evidence codes: IBA biological aspect of ancestor; IMP mutant phenotype; TAS traceable author statement

Genes annotated directly (5):
- syx-4 (Putative syntaxin-4): involved in, IMP (happens during mitotic cytokinesis) PMID:20116245
- rab-37 (RAB family): involved in, IBA
- sep-1 (Separin homolog sep-1): involved in, IMP (happens during mitotic cytokinesis) PMID:20116245
- C18B2.5 (G domain-containing protein): involved in, IBA
- sng-1 (Synaptogyrin homolog 1): involved in, TAS PMID:11514616

Further genes annotated to more specific terms (22):
aex-6 cla-1 DH11.5 eat-17 gcy-9 pkc-1 pph-5 rap-1 rbf-1 snt-1 snt-2 snt-3 snt-4 snt-5 snt-6 snt-7 sue-1 T27E4.1 tbc-2 tom-1 unc-10 ZK669.5

GO term: regulation of exocytosis
Any process that modulates the frequency, rate or extent of exocytosis.
Identifier: GO:0017157
Parent terms: is a regulation of vesicle-mediated transport; is a regulation of secretion by cell
Regulates: regulates exocytosis
Child terms with annotated genes: negative regulation of exocytosis (3); positive regulation of exocytosis (3); regulation of regulated secretory pathway (19)
